# LITHOCHOLIC ACID

Organism: Homo sapiens
Source: DSigDB
Evidence: PubChem bioassay activity

Targets (11):
- ABCB1 (ATP binding cassette subfamily B member 1)
- CTDSP1 (CTD small phosphatase 1): IC50 4.823 uM
- HSPB1 (heat shock protein family B (small) member 1)
- KAT2A (lysine acetyltransferase 2A): Potency 25.1189 uM
- MAPK1 (mitogen-activated protein kinase 1): Potency 39.8107 uM
- NFE2L2 (NFE2 like bZIP transcription factor 2): Ratio Potency (uM) 18.2498 uM; Potency 19.3312 uM; Ratio Potency (uM) 20.7885 uM; Potency 26.6032 uM
- NLRP3 (NLR family pyrin domain containing 3)
- NR3C1 (nuclear receptor subfamily 3 group C member 1): Potency 19.4175 uM; Potency 43.6465 uM
- PLK1 (polo like kinase 1): Potency 21.1923 uM
- SENP8 (SUMO peptidase family member, NEDD8 specific)
- VDR (vitamin D receptor): Potency 4.347 uM; Ratio Potency (uM) 6.14035 uM; Ratio Potency (uM) 9.77124 uM; Potency 12.5893 uM
